# death receptor binding (GO:0005123)

Organism: Homo sapiens
Source: miEAA, GO Annotations indirect mature

microRNAs (182):
hsa-let-7b-5p, hsa-let-7f-5p, hsa-miR-1-3p, hsa-miR-106a-5p, hsa-miR-106b-5p, hsa-miR-10a-5p, hsa-miR-10b-5p, hsa-miR-1229-5p, hsa-miR-124-3p, hsa-miR-1250-3p, hsa-miR-128-3p, hsa-miR-129-5p, hsa-miR-1293, hsa-miR-133a-5p, hsa-miR-1343-3p, hsa-miR-136-5p, hsa-miR-138-1-3p, hsa-miR-138-5p, hsa-miR-141-5p, hsa-miR-146a-5p, hsa-miR-149-5p, hsa-miR-153-5p, hsa-miR-155-3p, hsa-miR-155-5p, hsa-miR-15b-5p,
hsa-miR-16-2-3p, hsa-miR-17-5p, hsa-miR-181a-5p, hsa-miR-186-5p, hsa-miR-18a-3p, hsa-miR-193b-3p, hsa-miR-195-3p, hsa-miR-197-5p, hsa-miR-200c-5p, hsa-miR-203a-3p, hsa-miR-204-5p, hsa-miR-20a-3p, hsa-miR-20a-5p, hsa-miR-20b-5p, hsa-miR-21-5p, hsa-miR-210-3p, hsa-miR-211-5p, hsa-miR-224-3p, hsa-miR-224-5p, hsa-miR-26a-5p, hsa-miR-26b-3p, hsa-miR-26b-5p, hsa-miR-27a-3p, hsa-miR-27b-3p, hsa-miR-29a-3p,
hsa-miR-29b-3p, hsa-miR-29c-3p, hsa-miR-302a-5p, hsa-miR-302c-3p, hsa-miR-30b-5p, hsa-miR-30c-5p, hsa-miR-30d-5p, hsa-miR-3121-3p, hsa-miR-3132, hsa-miR-3144-5p, hsa-miR-3191-3p, hsa-miR-3194-3p, hsa-miR-32-5p, hsa-miR-326, hsa-miR-330-3p, hsa-miR-330-5p, hsa-miR-338-3p, hsa-miR-340-5p, hsa-miR-34a-5p, hsa-miR-3609, hsa-miR-363-5p, hsa-miR-3655, hsa-miR-3680-3p, hsa-miR-3682-5p, hsa-miR-3685,
hsa-miR-371a-5p, hsa-miR-371b-5p, hsa-miR-372-5p, hsa-miR-373-5p, hsa-miR-374b-3p, hsa-miR-384, hsa-miR-3907, hsa-miR-3913-3p, hsa-miR-4257, hsa-miR-4291, hsa-miR-4307, hsa-miR-4310, hsa-miR-4326, hsa-miR-4473, hsa-miR-4477a, hsa-miR-4483, hsa-miR-450b-5p, hsa-miR-4519, hsa-miR-4651, hsa-miR-4652-5p, hsa-miR-4659a-3p, hsa-miR-4659b-3p, hsa-miR-4662a-5p, hsa-miR-4667-5p, hsa-miR-4694-3p,
hsa-miR-4698, hsa-miR-4700-5p, hsa-miR-4711-3p, hsa-miR-4755-5p, hsa-miR-489-3p, hsa-miR-492, hsa-miR-499a-3p, hsa-miR-499b-3p, hsa-miR-5003-3p, hsa-miR-5006-3p, hsa-miR-507, hsa-miR-5087, hsa-miR-5088-3p, hsa-miR-511-5p, hsa-miR-512-3p, hsa-miR-513c-5p, hsa-miR-514a-3p, hsa-miR-514b-3p, hsa-miR-514b-5p, hsa-miR-519a-3p, hsa-miR-519b-3p, hsa-miR-519c-3p, hsa-miR-519d-3p, hsa-miR-520f-3p, hsa-miR-522-3p,
hsa-miR-526b-3p, hsa-miR-548ah-5p, hsa-miR-550a-3p, hsa-miR-557, hsa-miR-5682, hsa-miR-5690, hsa-miR-5691, hsa-miR-5692a, hsa-miR-578, hsa-miR-585-5p, hsa-miR-598-3p, hsa-miR-608, hsa-miR-6083, hsa-miR-6131, hsa-miR-616-5p, hsa-miR-623, hsa-miR-637, hsa-miR-646, hsa-miR-6499-3p, hsa-miR-6507-3p, hsa-miR-6715b-3p, hsa-miR-6732-5p, hsa-miR-6733-3p, hsa-miR-6740-3p, hsa-miR-6742-3p,
hsa-miR-6745, hsa-miR-6748-5p, hsa-miR-6752-5p, hsa-miR-6756-5p, hsa-miR-6758-3p, hsa-miR-6766-5p, hsa-miR-6769a-5p, hsa-miR-6769b-5p, hsa-miR-6783-3p, hsa-miR-6792-5p, hsa-miR-6805-3p, hsa-miR-6810-5p, hsa-miR-6817-3p, hsa-miR-6832-3p, hsa-miR-6842-5p, hsa-miR-6847-5p, hsa-miR-6852-5p, hsa-miR-6861-5p, hsa-miR-6871-3p, hsa-miR-6875-3p, hsa-miR-7-5p, hsa-miR-7110-5p, hsa-miR-7152-3p, hsa-miR-7155-5p, hsa-miR-7157-5p,
hsa-miR-8063, hsa-miR-8065, hsa-miR-8089, hsa-miR-92a-3p, hsa-miR-92b-3p, hsa-miR-93-5p, hsa-miR-939-3p
